GO term: Golgi lumen
Species: Sus scrofa
Database: Gene Ontology annotations
Description: The volume enclosed by the membranes of any cisterna or subcompartment of the Golgi apparatus, including the cis- and trans-Golgi networks.
Identifier: GO:0005796
Synonyms: Golgi apparatus lumen
Parent terms: is a intracellular organelle lumen; part of Golgi apparatus
Aspect: cellular component
Evidence codes: IEA electronic annotation; ISS sequence or structural similarity

Genes annotated directly (3):
- AGRP (agouti related neuropeptide): located in, ISS; IEA
- ERO1A (endoplasmic reticulum oxidoreductase 1 alpha): located in, IEA; ISS
- FURIN (furin, paired basic amino acid cleaving enzyme): is active in, IEA

Genes annotated directly: located in, IEA (6):
HSPG2, HS3ST1, ABCC5, LAMA1, RAB33B, SDF4
